inositol monophosphate 4-phosphatase activity
Gallus gallus, Gene Ontology annotations

Catalysis of the reaction:1D-myo-inositol 4-phosphate + H2O = myo-inositol + phosphate.

Identifier: GO:0052833
Parent terms: is a inositol monophosphate phosphatase activity
Aspect: molecular function
Evidence codes: IEA electronic annotation

Genes annotated directly (1):
- INPP5F (inositol polyphosphate-5-phosphatase F): enables, IEA
